# response to iron ion

Organism: Homo sapiens
Source: Harmonizome dataset GO Biological Process Annotations
Set type: biological process
Association: gene-biological process associations from curated gene annotations
Measurement: association by literature curation

Any process that results in a change in state or activity of a cell or an organism (in terms of movement, secretion, enzyme production, gene expression, etc.) as a result of an iron ion stimulus. (Gene Ontology, GO_0010039)

Genes (21):
ABAT, ACO1, ATP7A, BCL2, BMP6, CCNB1, CCND1, CPOX, CYBRD1, CYP1A1, DRD2, FKBP1A, FXN, IREB2, MDM2, PDX1, SLC11A2, SLC6A3, SNCA, TFAP2A, TFF1

Link: http://amigo.geneontology.org/amigo/term/GO:0010039
